# epithelial cell migration

Organism: Bos taurus
Source: Gene Ontology annotations
Aspect: biological process
Evidence codes: IEA electronic annotation; ISS sequence or structural similarity

The orderly movement of an epithelial cell from one site to another, often during the development of a multicellular organism.

Genes annotated directly (4):
- FAT2 (FAT atypical cadherin 2): involved in, IEA
- NANOS1 (nanos C2HC-type zinc finger 1): involved in, IEA
- PKN1 (protein kinase N1): involved in, ISS
- PKN3 (protein kinase N3): involved in, IEA

Further genes annotated to more specific terms (7):
- KRT2 (keratin 2)
- KANK2 (KN motif and ankyrin repeat domains 2)
- ROCK1 (Rho associated coiled-coil containing protein kinase 1)
- FERMT1 (FERM domain containing kindlin 1)
- TESK1 (testis associated actin remodelling kinase 1)
- KIT (KIT proto-oncogene, receptor tyrosine kinase)
- KANK1 (KN motif and ankyrin repeat domains 1)

Identifier: GO:0010631
Parent terms: is a ameboidal-type cell migration; part of epithelium migration
Child terms with annotated genes: keratinocyte migration (2); podocyte cell migration (4); melanocyte migration (1)
